Gene set: mRNA_SETDB1_19884255
Species: Homo sapiens
Database: Harmonizome dataset ESCAPE Omics Signatures of Genes and Proteins for Stem Cells
Study: PMID:19884255
Set type: PubMedID
Association: gene-PubMedID associations by PubMedID of publication reporting gene signature
Measurement: association by data aggregation

Positive association (214):
AADAC, ABCC4, ACCSL, ACSS1, ADAM23, ADD3, AIFM2, AIRE, AK7, AKAP19, ALPL, ANKRD35, ANO9, AOAH, AP1M2, APLP1, AQP3, ARHGAP45, ARK2C, AS3MT, BCL11A, BLVRB, BNIPL, C16orf54, C1orf54,
C8orf34, CA14, CALCOCO2, CAMKV, CATSPERZ, CD1D, CDCA7L, CFAP100, CHCHD10, CIART, CITED2, CNPY1, COBL, CPSF4L, CRYBG2, CXCL12, CYP3A7, DERL3, DGLUCY, DLEU7, DLGAP3, DMRT1, DNAJC6, DNMT3A, DNMT3B,
DPP4, DPPA5, DPYS, DUSP7, EFHD1, EGLN3, ENOX1, ENPP2, EPHX2, ERAS, ESRRB, ETV2, EVC, EYA1, FAM241B, FAM81A, FBLIM1, FGF19, FGF21, FOXD3, FUT9, FZD7, G2E3, GDF1, GLI2,
GLOD5, GNA14, GPC3, GPT2, GPX2, GRB7, GSTA4, GSTM1, GSTM3, GSTT2, HARS2, HCK, HEY1, HPDL, ITGB7, JAM2, JARID2, JPH4, KCNK5, KHDC3L, KIF21B, KIT, KLF15, KLF2, KLF4,
KRT17, LAMTOR2, LDHC, LRRC2, LRRC34, LY6G6E, LYPD6B, MANBA, MAP7, MAP7D3, MORC1, MTHFD1, MYB, MYBL2, MYCN, MYH14, MYL11, MYO1F, MYO1G, NANOG, NAPRT, NCAN, NFIB, NOD1, NR0B1,
NR5A2, NTRK2, OLIG1, OOEP, OTUB2, OTX2, PAX6, PCK2, PDCL2, PDYN, PFKP, PIPOX, PIR, PITPNC1, PIWIL4, PLA2G10, PLAC8, PLEKHA4, PLK5, POLD2, PORCN, POU5F1, PPFIA4, PPFIBP2, PSAT1,
PSMA8, PTCH1, PTCH2, PYCR1, RABGAP1L, RASGRP2, RCOR2, RGS9BP, RNF125, RRAGB, RRAGD, SEC14L4, SELENBP1, SETDB1, SFRP4, SFXN2, SGK1, SH3GL2, SHMT1, SINHCAF, SIRT5, SLC27A2, SLC5A11, SLC6A15, SLC7A3,
SLC9B2, SLCO4A1, SMTNL2, SOCS2, SOX2, SPINK2, SPOCK1, SPP1, SSX2IP, STYXL2, SYT4, TBC1D9, TCAM1P, TCF15, TCF3, TCF7, TDH, TDRD12, TEKT1, TENM4, TET1, TFAP2C, TFCP2L1, THOC5, TMEM219,
TMEM64, TMPRSS5, TNK1, TRH, TRIM2, TRMT9B, TRPS1, TTC32, USP28, UTF1, VILL, WDR86, ZFP42, ZMAT4

Negative association (321):
ADAM8 ADAMDEC1 ADGRG2 ADGRL3 AHNAK ALDH1A3 ALOX5 AMIGO2 ANKRD1 ANKRD22 ANXA1 ANXA2 ANXA3 ANXA5 AP1S2 APOBEC2 APOF APP ARG2 ARHGAP6 ARHGEF28 ARHGEF5 ARSJ ARSK ASB12
ASB13 ASB4 ATF7IP AXIN2 AXL B3GALNT1 BAMBI BMI1 BMP1 BMP8A BRDT CA3 CACNA1S CAMK2D CASP4 CASP8 CAV1 CAV2 CAVIN1 CCDC184 CCDC80 CCDC85A CCL3 CCN2 CCN4
CCNG1 CD44 CD59 CDH2 CDH4 CDK6 CDKL1 CDKN1A CDKN2B CDX2 CEACAM19 CFAP53 CHST1 CLCA3P CLIC1 CLU CMTM3 CNKSR3 COCH COL1A1 COL1A2 COL3A1 COL5A1 COL5A2 COL8A1
COLEC12 COLGALT2 COMMD3 CPD CPLANE1 CPQ CREM CRLF2 CSF1 CTHRC1 CXCL10 CYP2B6 CYP7B1 DAZL DCN DDIT4L DDN DEFA1 DEFA3 DEFA4 DEFA6 DHH DKK1 DOCK5 DSC2
DSPP DST DUSP14 DUSP4 DUSP6 ECHDC3 EDN1 EFHC2 EGFR EIF1AX ELK3 EMP1 EMP2 EMP3 ENDOD1 ESX1 ETS1 EYA4 FARP1 FBN1 FCGR2A FGF1 FGFBP1 FHL2 FOXD1
FOXF2 FOXG1 FRZB FTHL17 GADD45G GBP1 GBP2 GBP3 GDF6 GLI3 GLRX GPM6A GPRC5A GRIA4 GRM5 GSN H1-2 H2BC8 H4C9 HMGA2 HMGN3 HOXC9 HOXD13 ICA1L ID1
ID3 IDI1 IER5 IGFBP7 IRS1 IRX2 JCAD KCNE5 KRTAP4-4 KRTAP5-1 L2HGDH L3HYPDH LATS2 LENG9 LGALS1 LGALS3 LGALS4 LGR4 LHX2 LHX5 LMNA LOC100505767 LORICRIN LPL LRIG1
LRRC58 LUM MAEL MAN1A2 MAP3K8 MAP4K5 MBD1 MBNL2 MCTP1 MDM2 MEX3B MGLL MME MMP12 MMP9 MORC4 MRC1 MSX1 MSX2 MTCH1 MYO1C MYO1E MYO5B NAT8B NEFL
NELFA NGFR NID1 NKX2-5 NKX2-8 NOCT NOX4 NR4A1 NT5E NTS OR10A5 OR1E2 OSBPL5 P2RX7 P4HA2 PAX1 PCDH17 PCDH18 PCDH19 PCDH8 PCMT1 PDE1A PDGFRB PDGFRL PDLIM3
PERP PGCKA1 PHLDA1 PHLDB2 PHYH PIERCE1 PITX1 PLAC9 PLAT PLAUR PLK2 PLOD2 PMP22 PRND PRNP PRSS23 PVR RAPH1 RASSF4 RBBP7 RBMY1A1 RDM1 RHOB RIPK3 RNF128
RPL39L RUSC2 S100A10 S100A11 S100A6 SCAMP1 SCN3B SCX SDC2 SERINC3 SERPINB9 SERPINE1 SERPINH1 SFXN3 SLAMF9 SLC10A6 SLC25A24 SLC25A31 SLC26A2 SLC39A8 SLC45A2 SNED1 SP5 SPACA1 SPARC
SPOCK3 SPTY2D1 ST8SIA4 STC2 STOX1 SYNPO2L TACR3 TAF7L TAX1BP3 TBX1 TBX20 TBX4 TCHH TESC TEX101 TEX12 TEX15 TGFB2 THBS1 THEM4 TLR2 TMEM40 TMSB4X TNFAIP6 TNFRSF19
TNFRSF1A TP53INP1 TPO TSPAN2 TUFT1 ULBP1 USP14 USP26 UST VAX2 VGLL3 VIM VNN1 WNT10A WNT3 WNT6 ZDHHC20 ZFP37 ZFPM2 ZNF451 ZNF560
